fungal biofilm matrix
Nakaseomyces glabratus CBS 138, Gene Ontology annotations

An extracellular matrix lying external to fungal cells. The fungal biofilm matrix consists of polysaccharides, proteins, lipids, and nucleic acids. Fungal biofilms mediate adherence to host tissues, and provide protection from host immune defenses.

Identifier: GO:0062040
Parent terms: is a biofilm matrix
Aspect: cellular component
Evidence codes: IDA direct assay

Genes annotated directly (288):
- CAGL0A04433g: located in, IDA PMID:33555340
- CAGL0K11297g: located in, IDA PMID:33555340
- TDH3: located in, IDA PMID:33555340
- CAGL0J10560g: located in, IDA PMID:33555340
- CAGL0K03135g: located in, IDA PMID:33555340
- CAGL0I00594g: located in, IDA PMID:33555340
- RPP0: located in, IDA PMID:33555340
- CAGL0E06226g: located in, IDA PMID:33555340
- PDR1: located in, IDA PMID:33555340
- GAS2: located in, IDA PMID:33555340
- CAGL0H02585g: located in, IDA PMID:33555340
- CAGL0M00814g: located in, IDA PMID:33555340
- PDR13: located in, IDA PMID:33555340
- CAGL0M02783g: located in, IDA PMID:33555340
- CAGL0E06424g: located in, IDA PMID:33555340
- CAGL0H02101g: located in, IDA PMID:33555340
- AED1: located in, IDA PMID:33555340
- CAGL0D01782g: located in, IDA PMID:33555340
- ILV5 (ketol-acid reductoisomerase): located in, IDA PMID:33555340
- CAGL0G08558g: located in, IDA PMID:33555340
- CAGL0K04235g: located in, IDA PMID:33555340
- SCW4: located in, IDA PMID:33555340
- ASC1: located in, IDA PMID:33555340
- CAGL0I01430g: located in, IDA PMID:33555340
- CAGL0J10406g: located in, IDA PMID:33555340
- SCL1: located in, IDA PMID:33555340
- FLC2 (flavin adenine dinucleotide transporter FLC2): located in, IDA PMID:33555340
- CAGL0G08173g: located in, IDA PMID:33555340
- TEF1: located in, IDA PMID:33555340
- FRDS1: located in, IDA PMID:33555340
- GLR1 (glutathione-disulfide reductase GLR1): located in, IDA PMID:33555340
- CAGL0H07887g: located in, IDA PMID:33555340
- TIR1: located in, IDA PMID:33555340
- CAGL0C03630g: located in, IDA PMID:33555340
- CAGL0M11616g: located in, IDA PMID:33555340
- CAGL0M02695g: located in, IDA PMID:33555340
- CAGL0H05577g: located in, IDA PMID:33555340
- SER2: located in, IDA PMID:33555340
- YPS1: located in, IDA PMID:33555340
- CAGL0L08294g: located in, IDA PMID:33555340
- PYK1: located in, IDA PMID:33555340
- CAGL0F04213g: located in, IDA PMID:33555340
- CAGL0F07777g: located in, IDA PMID:33555340
- PGK1: located in, IDA PMID:33555340
- TEF3: located in, IDA PMID:33555340
- CAGL0L11462g: located in, IDA PMID:33555340
- CAGL0G05357g: located in, IDA PMID:33555340
- CAGL0K01353g: located in, IDA PMID:33555340
- CAGL0F03003g: located in, IDA PMID:33555340
- GLK1: located in, IDA PMID:33555340
- LSP1: located in, IDA PMID:33555340
- CAGL0J01331g: located in, IDA PMID:33555340
- GRE2(B): located in, IDA PMID:33555340
- CAGL0M10241g: located in, IDA PMID:33555340
- CAGL0A02299g: located in, IDA PMID:33555340
- HXK2: located in, IDA PMID:33555340
- SSR1: located in, IDA PMID:33555340
- TUP1: located in, IDA PMID:33555340
- PMU1: located in, IDA PMID:33555340
- CAGL0L12144g: located in, IDA PMID:33555340
- KRE9: located in, IDA PMID:33555340
- CAGL0D00616g: located in, IDA PMID:33555340
- CAGL0J09922g: located in, IDA PMID:33555340
- ARG1: located in, IDA PMID:33555340
- MP65: located in, IDA PMID:33555340
- CAGL0D03432g: located in, IDA PMID:33555340
- CAGL0L12694g: located in, IDA PMID:33555340
- CWP1.1: located in, IDA PMID:33555340
- HSP12: located in, IDA PMID:33555340
- SEC14: located in, IDA PMID:33555340
- HOM6 (homoserine dehydrogenase): located in, IDA PMID:33555340
- CAGL0M03377g: located in, IDA PMID:33555340
- TSA1: located in, IDA PMID:33555340
- MID1: located in, IDA PMID:33555340
- GRE3: located in, IDA PMID:33555340
- ECM4: located in, IDA PMID:33555340
- CAGL0K12672g: located in, IDA PMID:33555340
- CAGL0G07887g: located in, IDA PMID:33555340
- HHF1: located in, IDA PMID:33555340
- SPE3: located in, IDA PMID:33555340
- MET15: located in, IDA PMID:33555340
- BMH1(B): located in, IDA PMID:33555340
- YGK3: located in, IDA PMID:33555340
- CAGL0F05115g: located in, IDA PMID:33555340
- CAGL0A04829g: located in, IDA PMID:33555340
- PEP1: located in, IDA PMID:33555340
- CAGL0J04466g: located in, IDA PMID:33555340
- CAGL0J00451g: located in, IDA PMID:33555340
- NTH2: located in, IDA PMID:33555340
- CAGL0A02277g: located in, IDA PMID:33555340
- CAGL0H00462g: located in, IDA PMID:33555340
- CAGL0G06358g: located in, IDA PMID:33555340
- CAGL0M05049g: located in, IDA PMID:33555340
- CAGL0I01496g: located in, IDA PMID:33555340
- HHT1: located in, IDA PMID:33555340
- CAGL0B03619g: located in, IDA PMID:33555340
- CAGL0L11836g: located in, IDA PMID:33555340
- CAGL0A04521g: located in, IDA PMID:33555340
- CAGL0K00935g: located in, IDA PMID:33555340
- CAGL0H03707g: located in, IDA PMID:33555340
- ARF1: located in, IDA PMID:33555340
- RPS12: located in, IDA PMID:33555340
- TRR2: located in, IDA PMID:33555340
- PMU2: located in, IDA PMID:33555340
- CAGL0K05027g: located in, IDA PMID:33555340
- CRH1: located in, IDA PMID:33555340
- ARO8: located in, IDA PMID:33555340
- CAGL0C03113g: located in, IDA PMID:33555340
- CAGL0G07227g: located in, IDA PMID:33555340
- ERG13 (hydroxymethylglutaryl-CoA synthase): located in, IDA PMID:33555340
- HSP31: located in, IDA PMID:33555340
- AWP6: located in, IDA PMID:33555340
- SHM2: located in, IDA PMID:33555340
- CAGL0H05643g: located in, IDA PMID:33555340
- HSC82: located in, IDA PMID:33555340
- PIL1: located in, IDA PMID:33555340
- DUR1,2: located in, IDA PMID:33555340
- CAGL0M09889g: located in, IDA PMID:33555340
- SUN4: located in, IDA PMID:33555340
- LYS12: located in, IDA PMID:33555340
- CAGL0E06138g: located in, IDA PMID:33555340
- GND1: located in, IDA PMID:33555340
- CAGL0C01243g: located in, IDA PMID:33555340
- PIR1: located in, IDA PMID:33555340
- CAGL0K10780g: located in, IDA PMID:33555340
- PIR4: located in, IDA PMID:33555340
- CAGL0A01540g: located in, IDA PMID:33555340
- FKS2: located in, IDA PMID:33555340
- RHO1: located in, IDA PMID:33555340
- CAGL0J07128g: located in, IDA PMID:33555340
- GRE2(A): located in, IDA PMID:33555340
- GCY1: located in, IDA PMID:33555340
- CAGL0I05874g: located in, IDA PMID:33555340
- CAGL0A01672g: located in, IDA PMID:33555340
- GPD2: located in, IDA PMID:33555340
- CAGL0E05610g: located in, IDA PMID:33555340
- CAGL0G02079g: located in, IDA PMID:33555340
- HXT4: located in, IDA PMID:33555340
- CAGL0J06050g: located in, IDA PMID:33555340
- YPS5: located in, IDA PMID:33555340
- EPA6: located in, IDA PMID:33555340
- CAGL0M13629g: located in, IDA PMID:33555340
- CAGL0G01826g: located in, IDA PMID:33555340
- CAGL0M14003g: located in, IDA PMID:33555340
- CYS4: located in, IDA PMID:33555340
- CAGL0E03828g: located in, IDA PMID:33555340
- CAGL0F00737g: located in, IDA PMID:33555340
- SAC7: located in, IDA PMID:33555340
- CAGL0F02937g: located in, IDA PMID:33555340
- AWP3b: located in, IDA PMID:33555340
- ALD4: located in, IDA PMID:33555340
- CAGL0F04895g: located in, IDA PMID:33555340
- CAGL0D00418g: located in, IDA PMID:33555340
- CAGL0I00462g: located in, IDA PMID:33555340
- TIF1: located in, IDA PMID:33555340
- EGD2: located in, IDA PMID:33555340
- UGP1: located in, IDA PMID:33555340
- GAS1: located in, IDA PMID:33555340
- PFY1: located in, IDA PMID:33555340
- CAGL0K12100g: located in, IDA PMID:33555340
- ZWF1 (glucose-6-phosphate dehydrogenase): located in, IDA PMID:33555340
- CAGL0B04257g: located in, IDA PMID:33555340
- SSA1: located in, IDA PMID:33555340
- CAGL0M08756g: located in, IDA PMID:33555340
- CAGL0L06886g: located in, IDA PMID:33555340
- CAGL0G06490g: located in, IDA PMID:33555340
- CAGL0H04521g: located in, IDA PMID:33555340
- SEC53: located in, IDA PMID:33555340
- CAGL0B01100g: located in, IDA PMID:33555340
- EFT2 (elongation factor 2): located in, IDA PMID:33555340
- CAGL0F08833g: located in, IDA PMID:33555340
- CWP1.2: located in, IDA PMID:33555340
- ATP1: located in, IDA PMID:33555340
- CAGL0G07623g: located in, IDA PMID:33555340
- EFB1: located in, IDA PMID:33555340
- CAGL0L06424g: located in, IDA PMID:33555340
- CAGL0K06149g: located in, IDA PMID:33555340
- CAGL0F02123g: located in, IDA PMID:33555340
- CAGL0I08833g: located in, IDA PMID:33555340
- FET3: located in, IDA PMID:33555340
- ACT1: located in, IDA PMID:33555340
- HBN1: located in, IDA PMID:33555340
- PDI1: located in, IDA PMID:33555340
- AWP12: located in, IDA PMID:33555340
- CAGL0M11242g: located in, IDA PMID:33555340
- PGM1 (PGM1): located in, IDA PMID:33555340
- CAGL0K11572g: located in, IDA PMID:33555340
- TIR6: located in, IDA PMID:33555340
- CAGL0A03366g: located in, IDA PMID:33555340
- CAGL0I00792g: located in, IDA PMID:33555340
- CAGL0L04840g: located in, IDA PMID:33555340
- CAGL0M13651g: located in, IDA PMID:33555340
- CAGL0G09845g: located in, IDA PMID:33555340
- CAGL0E02321g: located in, IDA PMID:33555340
- CAGL0J04752g: located in, IDA PMID:33555340
- PWP6: located in, IDA PMID:33555340
- ATH1: located in, IDA PMID:33555340
- SAH1: located in, IDA PMID:33555340
- CAGL0J08030g: located in, IDA PMID:33555340
- CAGL0K06567g: located in, IDA PMID:33555340
- HTZ1: located in, IDA PMID:33555340
- CAGL0A02882g: located in, IDA PMID:33555340
- UTR2: located in, IDA PMID:33555340
- CAGL0K06061g: located in, IDA PMID:33555340
- TPS1: located in, IDA PMID:33555340
- CAGL0G09130g: located in, IDA PMID:33555340
- CAGL0C02409g: located in, IDA PMID:33555340
- CAGL0K03289g: located in, IDA PMID:33555340
- PST3: located in, IDA PMID:33555340
- GAS5: located in, IDA PMID:33555340
- COF1: located in, IDA PMID:33555340
- CAGL0M12837g: located in, IDA PMID:33555340
- CAGL0I08943g: located in, IDA PMID:33555340
- AHP1: located in, IDA PMID:33555340
- CAGL0M14025g: located in, IDA PMID:33555340
- CAGL0G08668g: located in, IDA PMID:33555340
- CAR2: located in, IDA PMID:33555340
- CAGL0D00198g: located in, IDA PMID:33555340
- SSE1: located in, IDA PMID:33555340
- GAS4: located in, IDA PMID:33555340
- PIR5: located in, IDA PMID:33555340
- CAGL0F05137g: located in, IDA PMID:33555340
- CAGL0F08261g: located in, IDA PMID:33555340
- PIR3: located in, IDA PMID:33555340
- PDC1: located in, IDA PMID:33555340
- CAGL0J03234g: located in, IDA PMID:33555340
- EPA3: located in, IDA PMID:33555340
- LYS21: located in, IDA PMID:33555340
- CAGL0J11176g: located in, IDA PMID:33555340
- CAGL0B04345g: located in, IDA PMID:33555340
- CAGL0H08844g: located in, IDA PMID:33555340
- YPS3: located in, IDA PMID:33555340
- CAGL0M08734g: located in, IDA PMID:33555340
- CAGL0K02123g: located in, IDA PMID:33555340
- CAGL0G03091g: located in, IDA PMID:33555340
- CAGL0D04752g: located in, IDA PMID:33555340
- TIR4: located in, IDA PMID:33555340
- CAGL0M03861g: located in, IDA PMID:33555340
- CAGL0K00913g: located in, IDA PMID:33555340
- SAM1: located in, IDA PMID:33555340
- CAGL0C00253g: located in, IDA PMID:33555340
- SUB2: located in, IDA PMID:33555340
- RPL16A: located in, IDA PMID:33555340
- CAGL0C02453g: located in, IDA PMID:33555340
- CAGL0L00561g: located in, IDA PMID:33555340
- CAGL0F04873g: located in, IDA PMID:33555340
- CAGL0M04543g: located in, IDA PMID:33555340
- CAGL0C04389g: located in, IDA PMID:33555340
- EPA2: located in, IDA PMID:33555340
- CAGL0A03388g: located in, IDA PMID:33555340
- FBA1: located in, IDA PMID:33555340
- YPS2: located in, IDA PMID:33555340
- YPS11: located in, IDA PMID:33555340
- CAGL0F00759g: located in, IDA PMID:33555340
- SSB1: located in, IDA PMID:33555340
- CAGL0H10076g: located in, IDA PMID:33555340
- SSA3: located in, IDA PMID:33555340
- TKL1: located in, IDA PMID:33555340
- CAGL0J09086g: located in, IDA PMID:33555340
- CAGL0J07568g: located in, IDA PMID:33555340
- CAGL0H08195g: located in, IDA PMID:33555340
- CAGL0G01738g: located in, IDA PMID:33555340
- CAGL0E02013g: located in, IDA PMID:33555340
- CAGL0A00561g: located in, IDA PMID:33555340
- VIG9: located in, IDA PMID:33555340
- ALG2: located in, IDA PMID:33555340
- AWP3a: located in, IDA PMID:33555340
- KAR2: located in, IDA PMID:33555340
- ECM33: located in, IDA PMID:33555340
- CAGL0M02343g: located in, IDA PMID:33555340
- EGT2: located in, IDA PMID:33555340
- CAGL0J11220g: located in, IDA PMID:33555340
- PMA1: located in, IDA PMID:33555340
- YPS7: located in, IDA PMID:33555340
- CAGL0L03289g: located in, IDA PMID:33555340
- CAGL0E04752g: located in, IDA PMID:33555340
- YCP4: located in, IDA PMID:33555340
- CAGL0J08800g: located in, IDA PMID:33555340
- CAGL0G05027g: located in, IDA PMID:33555340
- CAGL0M11000g: located in, IDA PMID:33555340
- CTA1: located in, IDA PMID:33555340
- CAGL0L00407g: located in, IDA PMID:33555340
- CAGL0C03916g: located in, IDA PMID:33555340
- CAGL0M05599g: located in, IDA PMID:33555340
- CAGL0K07414g: located in, IDA PMID:33555340
- CAGL0D01012g: located in, IDA PMID:33555340
- RIB4: located in, IDA PMID:33555340
- ATP2: located in, IDA PMID:33555340
